TG(20:0/20:3n6/22:5(7Z,10Z,13Z,16Z,19Z))
Homo sapiens, Harmonizome dataset HMDB Metabolites of Enzymes

Link: http://www.hmdb.ca/metabolites/HMDB45968
Set type: metabolite
Association: protein-metabolite associations by manual literature curation
Measurement: association by literature curation

Genes (34):
APOA1 APOA4 APOA5 APOB APOC3 APOE CD36 CEL CES1 CETP CPT1A CPT1B CPT2 DGAT1 DGAT2 LIPA LIPC LIPE LIPF LIPG LPL MGLL MOGAT1 MOGAT2 MOGAT3
MTTP P4HB PLB1 PNLIP PNLIPRP1 PNLIPRP2 PNPLA3 PNPLA4 SLC27A1
